CCM2 (Homo sapiens): relations recorded in curated interaction databases

CCM2 interacts with AP1S2 (IntAct/BioGRID) [PMID 28514442, 33961781]; CMSS1 (BioGRID) [PMID 33961781]; DDX19B (IntAct/BioGRID) [PMID 28514442, 33961781]; DOK4 (IntAct/BioGRID) [PMID 25814554]; GPR107 (BioGRID) [PMID 33961781]; HNRNPH1 (BioGRID) [PMID 26760575]; HOXC8 (IntAct/BioGRID) [PMID 32296183]; ITGB1BP1 (IntAct/BioGRID) [PMID 28514442, 33961781]; KLHDC2 (BioGRID) [PMID 33961781]; KRIT1 (IntAct/DIP/BioGRID) [PMID 17657516, 23007647, 25525273, 25814554, 25910212, 27027284 and 2 more]; LAMP1 (BioGRID) [PMID 34079125]; MAP3K3 (IntAct/DIP/BioGRID) [PMID 25982527, 27027284, 33571521]; NRBF2 (BioGRID) [PMID 33961781]; PDCD10 (IntAct/DIP) [PMID 17657516, 23266514, 27027284]; PGAM2 (BioGRID) [PMID 33961781]; POT1 (IntAct/BioGRID) [PMID 21044950]; PPEF1 (BioGRID) [PMID 33961781]; PPP1R9B (BioGRID) [PMID 33961781]; PUS7 (BioGRID) [PMID 33961781]; RAB2A (BioGRID) [PMID 34079125]; RAC1 (BioGRID) [PMID 31871319]; RAD21 (IntAct/BioGRID) [PMID 28514442, 33961781]; RDH13 (BioGRID) [PMID 33961781]; RHOA (BioGRID) [PMID 31623230]; RHOB (BioGRID) [PMID 31871319].
CCM2 interacts with RHOD (BioGRID) [PMID 31871319]; RHOF (BioGRID) [PMID 31871319]; RIN1 (IntAct/BioGRID) [PMID 32296183, 33961781]; SMURF1 (BioGRID) [PMID 19318350, 31623230]; SMURF2 (BioGRID) [PMID 19318350]; SNIP1 (BioGRID) [PMID 35945219]; SRPK2 (IntAct/BioGRID) [PMID 23602568]; STK25 (IntAct) [PMID 17657516]; STK26 (IntAct/BioGRID) [PMID 28514442, 33961781]; TLNRD1 (IntAct/BioGRID) [PMID 32296183, 33961781]; TRIM25 (BioGRID) [PMID 29117863]; TRIM67 (BioGRID) [PMID 36215168]; TWIST2 (IntAct/BioGRID) [PMID 25814554]; UBE3D (IntAct/BioGRID) [PMID 28514442, 33961781]; VSTM2L (IntAct/BioGRID) [PMID 25814554].
CCM2 is in a complex with ITGB1BP1 (CORUM) [PMID 16037064]; KRIT1 (IntAct/CORUM) [PMID 14681455, 16037064, 25825518]; MAP3K3 (CORUM) [PMID 16037064]; PDCD10 (IntAct) [PMID 14681455, 25825518].